Organism: Homo sapiens
Source: Harmonizome dataset ENCODE Transcription Factor Targets (part 4 of 4)
Set type: transcription factor
Association: target gene-transcription factor associations by binding of transcription factor near transcription start site of gene
Measurement: transcription factor DNA-binding by ChIP-seq

Genes, continued:
LILRA6, LILRB1, LILRB2, LILRB3, LILRB4, LILRB5, LILRP2, LIM2, LIMA1, LIMCH1, LIMD1, LIMD2, LIME1, LIMK1, LIMK2, LIMS1, LIMS2, LIMS3, LIMS3-LOC440895, LIMS4, LIN28A, LIN28B, LIN37, LIN52, LIN54,
LIN7A, LIN7B, LIN7C, LIN9, LINC00029, LINC00051, LINC00052, LINC00092, LINC00102, LINC00111, LINC00112, LINC00114, LINC00115, LINC00158, LINC00161, LINC00163, LINC00173, LINC00174, LINC00184, LINC00200, LINC00207, LINC00221, LINC00226, LINC00229, LINC00235,
LINC00239, LINC00240, LINC00242, LINC00254, LINC00261, LINC00265, LINC00272, LINC00273, LINC00293, LINC00294, LINC00299, LINC00301, LINC00304, LINC00307, LINC00308, LINC00309, LINC00310, LINC00311, LINC00312, LINC00313, LINC00314, LINC00317, LINC00319, LINC00320, LINC00323,
LINC00324, LINC00327, LINC00336, LINC00339, LINC00421, LINC00426, LINC00460, LINC00466, LINC00467, LINC00470, LINC00471, LINC00472, LINC00473, LINC00474, LINC00475, LINC00477, LINC00479, LINC00482, LINC00485, LINC00486, LINC00487, LINC00488, LINC00494, LINC00511, LINC00515,
LINC00518, LINC00520, LINC00523, LINC00525, LINC00526, LINC00574, LINC00575, LINC00583, LINC00588, LINC00589, LINC00596, LINC00597, LINC00612, LINC00615, LINC00619, LINC00652, LINC00685, LINC00696, LINC00851, LINC00852, LINC00862, LINC01011, LINC01121, LINC01148, LINC01194,
LINC01465, LINC01546, LINC01547, LINC01548, LINC01549, LINC01550, LINC01551, LINC01554, LINC01555, LINC01558, LINC01565, LINC01587, LINC01588, LINC01590, LINC01599, LINC01600, LINC01621, LINC01816, LINC02145, LINC02167, LINC02210, LINC02249, LINC02381, LINC02389, LINC02693,
LINC02694, LINC02716, LINC02817, LINC02860, LINC02870, LINC02872, LINC02875, LINC02877, LINC02878, LINC02880, LINC02897, LINC02902, LINC02908, LINC02909, LINC02913, LINC02914, LINC02915, LINC03033, LINC03040, LINC03042, LINC03124, LINC03147, LINGO1, LINGO2, LINGO3,
LINGO4, LINS1, LIPA, LIPC, LIPE, LIPG, LIPH, LIPI, LIPN, LIPT1, LIPT2, LITAF, LIX1, LIX1L, LKAAEAR1, LLGL1, LLGL2, LLPH, LMAN1, LMAN1L, LMAN2, LMAN2L, LMBR1, LMBR1L, LMBRD1,
LMBRD2, LMCD1, LMF1, LMF2, LMLN, LMNA, LMNB1, LMNB2, LMNTD1, LMNTD2, LMO1, LMO2, LMO4, LMO7, LMOD1, LMOD2, LMOD3, LMTK1, LMTK2, LMTK3, LMX1A, LMX1B, LNP1, LNPEP, LNPK,
LNX1, LNX2, LOC100093631, LOC100126784, LOC100128076, LOC100128164, LOC100128176, LOC100128239, LOC100128288, LOC100128361, LOC100128398, LOC100128531, LOC100128573, LOC100128593, LOC100128682, LOC100129027, LOC100129034, LOC100129046, LOC100129055, LOC100129083, LOC100129138, LOC100129148, LOC100129316, LOC100129345, LOC100129361,
LOC100129518, LOC100129520, LOC100129534, LOC100129550, LOC100129617, LOC100129620, LOC100129917, LOC100129924, LOC100129931, LOC100129935, LOC100130093, LOC100130238, LOC100130264, LOC100130298, LOC100130301, LOC100130331, LOC100130357, LOC100130417, LOC100130451, LOC100130691, LOC100130700, LOC100130705, LOC100130872, LOC100130880, LOC100130899,
LOC100130950, LOC100130987, LOC100130992, LOC100131257, LOC100131289, LOC100131347, LOC100131496, LOC100131564, LOC100131635, LOC100131655, LOC100131691, LOC100132077, LOC100132111, LOC100132146, LOC100132215, LOC100132352, LOC100132356, LOC100132741, LOC100132781, LOC100132831, LOC100132891, LOC100133091, LOC100133286, LOC100133315, LOC100134317,
LOC100134368, LOC100134868, LOC100190940, LOC100190986, LOC100192426, LOC100240735, LOC100268168, LOC100270746, LOC100270804, LOC100271832, LOC100272216, LOC100272217, LOC100286922, LOC100287010, LOC100287015, LOC100287036, LOC100287042, LOC100287632, LOC100287704, LOC100287792, LOC100287834, LOC100287846, LOC100287944, LOC100288069, LOC100288123,
LOC100288181, LOC100288570, LOC100288637, LOC100288748, LOC100288778, LOC100288814, LOC100288842, LOC100288846, LOC100288911, LOC100288974, LOC100289230, LOC100289361, LOC100289473, LOC100289495, LOC100289511, LOC100289561, LOC100289656, LOC100289673, LOC100294362, LOC100303749, LOC100335030, LOC100379224, LOC100422737, LOC100499194, LOC100499484,
LOC100499489, LOC100500773, LOC100505474, LOC100505478, LOC100505549, LOC100505622, LOC100505658, LOC100505666, LOC100505715, LOC100505716, LOC100505718, LOC100505767, LOC100505782, LOC100505795, LOC100505817, LOC100505841, LOC100505912, LOC100505918, LOC100506023, LOC100506071, LOC100506083, LOC100506085, LOC100506122, LOC100506123, LOC100506124,
LOC100506136, LOC100506172, LOC100506178, LOC100506207, LOC100506274, LOC100506314, LOC100506321, LOC100506368, LOC100506384, LOC100506388, LOC100506393, LOC100506469, LOC100506472, LOC100506474, LOC100506497, LOC100506548, LOC100506688, LOC100506713, LOC100506730, LOC100506746, LOC100506801, LOC100506804, LOC100506844, LOC100506895, LOC100506990,
LOC100507053, LOC100507091, LOC100507156, LOC100507194, LOC100507205, LOC100507217, LOC100507250, LOC100507334, LOC100507346, LOC100507373, LOC100507377, LOC100507387, LOC100507391, LOC100507424, LOC100507462, LOC100507472, LOC100507501, LOC100507557, LOC100507564, LOC100507577, LOC100507600, LOC100507634, LOC100533997, LOC100630918, LOC100630923,
LOC100631378, LOC100652768, LOC100652824, LOC101928991, LOC101929469, LOC102288414, LOC102723545, LOC102723899, LOC102723903, LOC113230, LOC115110, LOC143188, LOC143666, LOC145474, LOC145783, LOC145845, LOC146513, LOC148413, LOC148696, LOC148709, LOC149950, LOC150776, LOC151174, LOC151475, LOC151484,
LOC152225, LOC152586, LOC153684, LOC153910, LOC154761, LOC155060, LOC1720, LOC200726, LOC200772, LOC202181, LOC220729, LOC253044, LOC253573, LOC256880, LOC257396, LOC283070, LOC283194, LOC283299, LOC283332, LOC283335, LOC283683, LOC283693, LOC283710, LOC283731, LOC283856,
LOC283914, LOC283922, LOC284009, LOC284023, LOC284080, LOC284412, LOC284578, LOC284632, LOC284648, LOC284788, LOC284798, LOC284837, LOC284865, LOC284950, LOC285074, LOC285423, LOC285484, LOC285593, LOC285626, LOC285627, LOC285629, LOC285692, LOC285768, LOC285847, LOC286059,
LOC286083, LOC286094, LOC286114, LOC286177, LOC286189, LOC286190, LOC286238, LOC286367, LOC286370, LOC286437, LOC338963, LOC339166, LOC339529, LOC339593, LOC339803, LOC339807, LOC339874, LOC339975, LOC340107, LOC340357, LOC341056, LOC344967, LOC374443, LOC375196, LOC388242,
LOC388553, LOC388849, LOC388942, LOC389033, LOC389247, LOC389332, LOC389705, LOC389765, LOC389895, LOC389906, LOC390705, LOC391322, LOC392196, LOC392232, LOC399715, LOC399815, LOC400548, LOC400620, LOC400655, LOC400685, LOC400794, LOC400927, LOC400940, LOC400958, LOC401010,
LOC401052, LOC401127, LOC401134, LOC401320, LOC401324, LOC401463, LOC407835, LOC439994, LOC440028, LOC440040, LOC440117, LOC440173, LOC440300, LOC440434, LOC440461, LOC440600, LOC440700, LOC440704, LOC440895, LOC440910, LOC441204, LOC441242, LOC441454, LOC441601, LOC441666,
LOC442028, LOC442132, LOC442497, LOC493754, LOC494127, LOC541473, LOC554206, LOC554223, LOC606724, LOC613037, LOC613038, LOC63930, LOC641367, LOC641746, LOC642236, LOC642361, LOC642846, LOC642852, LOC643201, LOC643339, LOC643387, LOC643406, LOC643441, LOC643486, LOC643542,
LOC643623, LOC643733, LOC643770, LOC643923, LOC644145, LOC644172, LOC644189, LOC644554, LOC644656, LOC644669, LOC644838, LOC644936, LOC644961, LOC645166, LOC645434, LOC645513, LOC645752, LOC645949, LOC646214, LOC646471, LOC646626, LOC646762, LOC646862, LOC646903, LOC646938,
LOC646999, LOC647323, LOC647859, LOC648044, LOC648691, LOC648987, LOC649330, LOC650226, LOC652276, LOC653160, LOC653486, LOC653653, LOC653712, LOC654342, LOC727710, LOC727896, LOC728024, LOC728084, LOC728175, LOC728323, LOC728392, LOC728554, LOC728613, LOC728637, LOC728730,
LOC728739, LOC728743, LOC728752, LOC728819, LOC728989, LOC729080, LOC729506, LOC729603, LOC729609, LOC729737, LOC729739, LOC729911, LOC729950, LOC729966, LOC729970, LOC730101, LOC730102, LOC730668, LOC731424, LOC81691, LOC90246, LOC90784, LOC90834, LOC91450, LOC93622,
LOH12CR2, LONP1, LONP2, LONRF1, LONRF2, LONRF3, LORICRIN, LOX, LOXHD1, LOXL1, LOXL2, LOXL3, LOXL4, LPA, LPAR1, LPAR2, LPAR3, LPAR4, LPAR5, LPAR6, LPCAT1, LPCAT2, LPCAT3, LPCAT4, LPGAT1,
LPIN1, LPIN2, LPIN3, LPL, LPP, LPP-AS2, LPXN, LRAT, LRATD1, LRATD2, LRBA, LRCH1, LRCH2, LRCH3, LRCH4, LRFN1, LRFN2, LRFN3, LRFN4, LRFN5, LRG1, LRGUK, LRIF1, LRIG1, LRIG2,
LRIG3, LRIT1, LRMDA, LRP1, LRP10, LRP11, LRP12, LRP1B, LRP2, LRP2BP, LRP3, LRP4, LRP5, LRP5L, LRP6, LRP8, LRPAP1, LRPPRC, LRR1, LRRC1, LRRC10, LRRC10B, LRRC14, LRRC14B, LRRC15,
LRRC17, LRRC18, LRRC19, LRRC2, LRRC20, LRRC23, LRRC24, LRRC25, LRRC26, LRRC27, LRRC28, LRRC3, LRRC30, LRRC32, LRRC34, LRRC36, LRRC37A3, LRRC37B, LRRC37BP1, LRRC38, LRRC39, LRRC3B, LRRC3C, LRRC4, LRRC40,
LRRC41, LRRC42, LRRC43, LRRC45, LRRC46, LRRC47, LRRC49, LRRC4B, LRRC4C, LRRC52, LRRC55, LRRC56, LRRC57, LRRC58, LRRC59, LRRC61, LRRC63, LRRC66, LRRC69, LRRC7, LRRC70, LRRC71, LRRC72, LRRC73, LRRC74A,
LRRC75A, LRRC75B, LRRC8A, LRRC8B, LRRC8C, LRRC8C-DT, LRRC8D, LRRC8E, LRRC9, LRRCC1, LRRD1, LRRFIP1, LRRFIP2, LRRIQ1, LRRIQ3, LRRIQ4, LRRK1, LRRK2, LRRN1, LRRN2, LRRN3, LRRN4, LRRN4CL, LRRTM1, LRRTM2,
LRRTM3, LRRTM4, LRSAM1, LRTM1, LRTM2, LRTM3, LRTOMT, LRWD1, LSAMP, LSG1, LSM1, LSM10, LSM11, LSM12, LSM14A, LSM14B, LSM2, LSM3, LSM4, LSM5, LSM6, LSM7, LSMEM1, LSMEM2, LSP1,
LSR, LSS, LST1, LTA, LTA4H, LTAP1, LTB, LTB4R, LTB4R2, LTBP1, LTBP2, LTBP3, LTBP4, LTBR, LTC4S, LTF, LTK, LTN1, LTV1, LUC7L, LUC7L2, LUC7L3, LUM, LURAP1, LURAP1L,
LUZP1, LUZP2, LUZP6, LVRN, LXN, LY6D, LY6E, LY6E-DT, LY6G5B, LY6G5C, LY6G6C, LY6G6D, LY6G6E, LY6H, LY6K, LY6S-AS1, LY75, LY75-CD302, LY86, LY9, LY96, LYAR, LYG1, LYG2, LYL1,
LYLDT1, LYN, LYNX1, LYPD1, LYPD2, LYPD3, LYPD4, LYPD5, LYPD6, LYPD6B, LYPD8, LYPLA1, LYPLA2, LYPLAL1, LYRM1, LYRM2, LYRM4, LYRM7, LYRM9, LYSMD1, LYSMD2, LYSMD3, LYSMD4, LYST, LYVE1,
LYZ, LYZL1, LYZL2, LYZL4, LYZL6, LZIC, LZTFL1, LZTR1, LZTS1, LZTS2, LZTS3, M1AP, M6PR, MAB21L1, MAB21L2, MAB21L3, MAB21L4, MACC1, MACF1, MACIR, MACROD1, MACROD2, MACROD2-AS1, MACROH2A1, MACROH2A2,
MAD1L1, MAD2L1, MAD2L1BP, MAD2L2, MADCAM1, MADD, MAEA, MAEL, MAF, MAF1, MAFA, MAFB, MAFF, MAFG, MAFG-AS1, MAFK, MAG, MAGEA1, MAGEA10, MAGEA12, MAGEA2, MAGEA2B, MAGEA3, MAGEA5P, MAGEA6,
MAGEA8, MAGEA9, MAGEA9B, MAGEB1, MAGEB10, MAGEB16, MAGEB18, MAGEB2, MAGEB3, MAGEB6, MAGEC1, MAGEC2, MAGEC3, MAGED1, MAGED2, MAGED4, MAGED4B, MAGEE1, MAGEE2, MAGEF1, MAGEH1, MAGEL2, MAGI1, MAGI2, MAGI2-AS3,
MAGI3, MAGIX, MAGOH, MAGOHB, MAGT1, MAIP1, MAJIN, MAK, MAK16, MAL, MAL2, MALAT1, MALL, MALSU1, MALT1, MAMDC2, MAMDC4, MAML1, MAML2, MAML3, MAMLD1, MAMSTR, MAN1A1, MAN1A2, MAN1B1,
MAN1C1, MAN2A1, MAN2A2, MAN2B1, MAN2B2, MAN2C1, MANBA, MANBAL, MANEA, MANEAL, MANF, MANSC1, MANSC4, MAOA, MAOB, MAP10, MAP1A, MAP1B, MAP1LC3A, MAP1LC3B, MAP1LC3B2, MAP1LC3C, MAP1S, MAP2, MAP2K1,
MAP2K2, MAP2K3, MAP2K4, MAP2K5, MAP2K6, MAP2K7, MAP3K1, MAP3K10, MAP3K11, MAP3K12, MAP3K13, MAP3K14, MAP3K15, MAP3K19, MAP3K2, MAP3K21, MAP3K3, MAP3K4, MAP3K5, MAP3K6, MAP3K7, MAP3K7CL, MAP3K8, MAP3K9, MAP4,
MAP4K1, MAP4K2, MAP4K3, MAP4K4, MAP4K5, MAP6, MAP6D1, MAP7, MAP7D1, MAP7D2, MAP7D3, MAP9, MAPDA, MAPK1, MAPK10, MAPK11, MAPK12, MAPK13, MAPK14, MAPK15, MAPK1IP1L, MAPK3, MAPK4, MAPK6, MAPK7,
MAPK8, MAPK8IP1, MAPK8IP2, MAPK8IP3, MAPK9, MAPKAP1, MAPKAPK2, MAPKAPK3, MAPKAPK5, MAPKAPK5-AS1, MAPKBP1, MAPRE1, MAPRE2, MAPRE3, MAPT, MARCHF1, MARCHF10, MARCHF11, MARCHF2, MARCHF3, MARCHF4, MARCHF5, MARCHF6, MARCHF7, MARCHF8,
MARCHF9, MARCKS, MARCKSL1, MARCO, MARF1, MARK1, MARK2, MARK2P9, MARK3, MARK4, MARS1, MARS2, MARVELD1, MARVELD2, MARVELD3, MAS1, MASP1, MASP2, MAST1, MAST2, MAST3, MAST4, MASTL, MAT1A, MAT2A,
MAT2B, MATCAP1, MATCAP2, MATK, MATN1, MATN2, MATN3, MATN4, MATR3, MAU2, MAVS, MAX, MAZ, MB, MB21D2, MBD1, MBD2, MBD3, MBD3L2, MBD4, MBD5, MBD6, MBIP, MBL2, MBLAC1,
MBLAC2, MBNL1, MBNL2, MBNL3, MBOAT1, MBOAT2, MBOAT4, MBOAT7, MBP, MBTD1, MBTPS1, MBTPS2, MC1R, MC2R, MC3R, MC4R, MC5R, MCAM, MCAT, MCC, MCCC1, MCCC2, MCCD1, MCEE, MCEMP1,
MCF2, MCF2L, MCF2L-AS1, MCF2L2, MCFD2, MCHR1, MCIDAS, MCL1, MCM10, MCM2, MCM3, MCM3AP, MCM3AP-AS1, MCM4, MCM5, MCM6, MCM7, MCM8, MCM9, MCMBP, MCMDC2, MCOLN1, MCOLN2, MCOLN3, MCPH1,
MCRIP1, MCRIP2, MCRS1, MCTP1, MCTP2, MCTS1, MCTS2, MCU, MCUB, MCUR1, MDC1, MDFI, MDFIC, MDGA1, MDGA2, MDH1, MDH1B, MDH2, MDK, MDM2, MDM4, MDN1, MDP1, MDS2, ME1,
ME2, ME3, MEA1, MEAF6, MECOM, MECP2, MECR, MED1, MED10, MED11, MED12, MED12L, MED13, MED13L, MED14, MED15, MED16, MED17, MED18, MED19, MED20, MED21, MED22, MED23, MED24,
MED25, MED26, MED27, MED28, MED29, MED30, MED31, MED4, MED6, MED7, MED8, MED9, MEDAG, MEF2A, MEF2B, MEF2C, MEF2D, MEFV, MEG3, MEG8, MEGF10, MEGF11, MEGF6, MEGF8, MEGF9,
MEI1, MEI4, MEIG1, MEIOB, MEIOC, MEIS1, MEIS2, MEIS3, MEIS3P1, MELK, MELTF, MELTF-AS1, MEMO1, MEN1, MEOX1, MEOX2, MEP1A, MEPCE, MEPE, MERTK, MESD, MESP1, MESP2, MEST, MESTIT1,
MET, METAP1, METAP1D, METAP2, METRN, METRNL, METTL1, METTL13, METTL14, METTL15, METTL16, METTL17, METTL18, METTL21A, METTL22, METTL23, METTL24, METTL25, METTL26, METTL2A, METTL2B, METTL3, METTL4, METTL5, METTL6,
METTL8, METTL9, MEX3A, MEX3B, MEX3C, MEX3D, MFAP1, MFAP2, MFAP3, MFAP3L, MFAP4, MFAP5, MFF, MFGE8, MFHAS1, MFN1, MFN2, MFNG, MFRP, MFSD1, MFSD11, MFSD12, MFSD2A, MFSD2B, MFSD6,
MFSD6L, MFSD8, MGA, MGAM, MGARP, MGAT1, MGAT2, MGAT3, MGAT4A, MGAT4B, MGAT4C, MGAT5, MGAT5B, MGC12916, MGC16025, MGC16142, MGC16275, MGC27382, MGC2889, MGC45800, MGC72080, MGLL, MGME1, MGMT, MGP,
MGRN1, MGST1, MGST2, MGST3, MIA-RAB4B, MIA2, MIA3, MIAT, MIB1, MIB2, MICAL1, MICAL2, MICAL3, MICALL1, MICALL2, MICB, MICOS10, MICOS10-NBL1, MICOS13, MICU1, MICU2, MICU3, MID1, MID1IP1, MID2,
MIDEAS, MIDN, MIEF1, MIEF2, MIEN1, MIER1, MIER2, MIER3, MIF, MIF4GD, MIGA1, MIGA2, MIIP, MILR1, MIMS1, MIMS2, MIMT1, MINAR1, MINAR2, MINDY1, MINDY2, MINDY3, MINDY4, MINK1, MINPP1,
MIOS, MIOX, MIPEP, MIPOL1, MIR1-1, MIR1-2, MIR100, MIR100HG, MIR101-2, MIR103A1, MIR103A2, MIR103B1, MIR103B2, MIR105-1, MIR105-2, MIR106A, MIR106B, MIR107, MIR10A, MIR1178, MIR1180, MIR1181, MIR1182, MIR1184-1, MIR1184-2,
MIR1184-3, MIR1185-1, MIR1185-2, MIR1193, MIR1197, MIR1199, MIR1200, MIR1203, MIR1204, MIR1205, MIR1206, MIR1207, MIR1208, MIR122, MIR1224, MIR1225, MIR1226, MIR1227, MIR1228, MIR1229, MIR1231, MIR1233-1, MIR1233-2, MIR1234, MIR1236,
MIR1237, MIR1238, MIR124-1, MIR124-2, MIR124-3, MIR1244-1, MIR1244-2, MIR1244-3, MIR1245A, MIR1245B, MIR1246, MIR1247, MIR1248, MIR1249, MIR1250, MIR1251, MIR1252, MIR1253, MIR1258, MIR125A, MIR125B1, MIR125B2, MIR126, MIR1260B, MIR1262,
MIR1264, MIR1265, MIR1266, MIR127, MIR1270, MIR1272, MIR1276, MIR1277, MIR1278, MIR1279, MIR128-1, MIR128-2, MIR1281, MIR1282, MIR1283-2, MIR1284, MIR1286, MIR1287, MIR129-1, MIR129-2, MIR1291, MIR1292, MIR1293, MIR1295A, MIR1296,
MIR1297, MIR1298, MIR1301, MIR1304, MIR1305, MIR1306, MIR1307, MIR130A, MIR130B, MIR132, MIR1322, MIR1324, MIR133A1, MIR133A2, MIR133B, MIR134, MIR135A1, MIR135A2, MIR135B, MIR136, MIR137, MIR138-1, MIR138-2, MIR139, MIR140,
MIR141, MIR142, MIR143, MIR144, MIR145, MIR1468, MIR1469, MIR146A, MIR146B, MIR1470, MIR148A, MIR148B, MIR149, MIR150, MIR152, MIR153-1, MIR1537, MIR1538, MIR1539, MIR154, MIR155, MIR155HG, MIR15A, MIR15B, MIR16-1,
MIR16-2, MIR17, MIR17HG, MIR181A1, MIR181A2, MIR181A2HG, MIR181B1, MIR181B2, MIR181C, MIR181D, MIR182, MIR183, MIR184, MIR185, MIR186, MIR187, MIR18A, MIR18B, MIR1908, MIR1909, MIR190A, MIR190B, MIR191, MIR1910, MIR1911,
MIR1912, MIR1913, MIR1914, MIR1915, MIR1915HG, MIR192, MIR193A, MIR193B, MIR194-1, MIR194-2, MIR195, MIR196A1, MIR196A2, MIR196B, MIR197, MIR1972-1, MIR1972-2, MIR1973, MIR1976, MIR198, MIR199A1, MIR199A2, MIR199B, MIR19A, MIR19B1,
MIR19B2, MIR200A, MIR200B, MIR200C, MIR202, MIR203A, MIR203B, MIR204, MIR205, MIR2052, MIR2053, MIR205HG, MIR206, MIR208A, MIR208B, MIR20A, MIR20B, MIR21, MIR210, MIR210HG, MIR211, MIR2110, MIR2113, MIR2114, MIR2116,
MIR2117, MIR212, MIR214, MIR215, MIR216A, MIR217, MIR218-1, MIR218-2, MIR219A1, MIR219A2, MIR219B, MIR22, MIR221, MIR222, MIR223, MIR2276, MIR2277, MIR2278, MIR22HG, MIR2355, MIR2392, MIR23A, MIR23AHG, MIR23B, MIR23C,
MIR24-1, MIR24-2, MIR2467, MIR25, MIR2681, MIR2682, MIR26A1, MIR26A2, MIR26B, MIR27A, MIR27B, MIR2861, MIR2909, MIR296, MIR298, MIR29A, MIR29B1, MIR29B2, MIR29C, MIR301A, MIR301B, MIR302A, MIR302B, MIR302C, MIR302D,
MIR302F, MIR3064, MIR3065, MIR3074, MIR30A, MIR30B, MIR30C1, MIR30C2, MIR30D, MIR30E, MIR31, MIR3115, MIR3119-1, MIR3119-2, MIR3120, MIR3121, MIR3122, MIR3124, MIR3125, MIR3127, MIR3128, MIR3130-1, MIR3130-2, MIR3131, MIR3132,
MIR3134, MIR3136, MIR3138, MIR3140, MIR3141, MIR3142, MIR3143, MIR3146, MIR3147, MIR3148, MIR3150A, MIR3150B, MIR3151, MIR3152, MIR3153, MIR3154, MIR3155A, MIR3155B, MIR3156-1, MIR3157, MIR3158-1, MIR3158-2, MIR3162, MIR3165, MIR3167,
MIR3169, MIR3170, MIR3173, MIR3175, MIR3176, MIR3177, MIR3178, MIR3179-1, MIR3179-2, MIR3179-3, MIR3180-1, MIR3180-2, MIR3180-3, MIR3180-4, MIR3180-5, MIR3182, MIR3183, MIR3184, MIR3185, MIR3186, MIR3187, MIR3188, MIR3189, MIR3190, MIR3191,
MIR3192, MIR3193, MIR3194, MIR3196, MIR3197, MIR3198-1, MIR3198-2, MIR3199-1, MIR3199-2, MIR31HG, MIR32, MIR3200, MIR3202-1, MIR3202-2, MIR320A, MIR320B2, MIR320C1, MIR320C2, MIR320D1, MIR320D2, MIR320E, MIR323A, MIR323B, MIR324, MIR326,
MIR328, MIR329-1, MIR329-2, MIR330, MIR331, MIR335, MIR337, MIR338, MIR339, MIR33A, MIR33B, MIR345, MIR34A, MIR34B, MIR34C, MIR3529, MIR3605, MIR3609, MIR3610, MIR3612, MIR3613, MIR3614, MIR3615, MIR3616, MIR3618,
MIR3619, MIR362, MIR3620, MIR3621, MIR3622A, MIR3622B, MIR363, MIR3646, MIR3648-1, MIR3649, MIR3650, MIR3651, MIR3652, MIR3653, MIR3654, MIR3655, MIR3656, MIR3658, MIR3659, MIR365A, MIR365B, MIR3660, MIR3661, MIR3662, MIR3663,
MIR3664, MIR3665, MIR3666, MIR3667HG, MIR3668, MIR367, MIR3671, MIR3675, MIR3677, MIR3678, MIR3679, MIR3680-1, MIR3682, MIR3684, MIR3685, MIR3687-1, MIR3688-1, MIR3688-2, MIR3689A, MIR3689B, MIR3689C, MIR3689D1, MIR3689D2, MIR3689E, MIR3689F,
MIR369, MIR3690, MIR3691, MIR3692, MIR370, MIR3714, MIR371A, MIR371B, MIR372, MIR373, MIR374A, MIR374B, MIR374C, MIR375, MIR376A1, MIR376A2, MIR376B, MIR376C, MIR377, MIR378D2, MIR378E, MIR379, MIR380, MIR381, MIR382,
MIR384, MIR3908, MIR3909, MIR3912, MIR3913-1, MIR3913-2, MIR3917, MIR3918, MIR3919, MIR3921, MIR3922, MIR3925, MIR3926-1, MIR3926-2, MIR3928, MIR3935, MIR3936, MIR3936HG, MIR3939, MIR3940, MIR3941, MIR3943, MIR3944, MIR3945, MIR3960,
MIR3973, MIR3974, MIR3975, MIR3978, MIR409, MIR410, MIR412, MIR421, MIR423, MIR424, MIR425, MIR4251, MIR4252, MIR4253, MIR4254, MIR4256, MIR4257, MIR4258, MIR4260, MIR4261, MIR4262, MIR4263, MIR4264, MIR4267, MIR4269,
MIR4271, MIR4272, MIR4273, MIR4275, MIR4276, MIR4277, MIR4279, MIR4280, MIR4281, MIR4453HG, MIR646HG, MIR9-1HG, MIR9-2HG, MISO1, MIX23, MOSMO, MPIG6B, MRM2, MRNIP, MRPL58, MTARC1, MTARC2, MTLN, MTNAP1, MTRES1,
MTRFR, MUCL3, MYG1, MYORG, MYRF-AS1, NALF1, NALF2, NAXD, NAXE, NCBP3, NDUFAF8, NEBL, NEXMIF, NHSL1-AS1, NHSL3, NIBAN1, NIBAN2, NIBAN3, NICOL1, NIPSNAP2, NKAPD1, NMRAL2P, NOCT, NOP53, NOPCHAP1,
NSG2, NTMT2, ODAD1, ODAD2, ODAD3, ODR4, OGA, OTOAP1, OTULINL, PABIR1, PABIR2, PABIR3, PAK6-AS1, PALM2AKAP2, PATJ, PAX6-AS1, PAXX, PCARE, PCLAF, PCOTH, PEAK3, PEX39, PGBDF, PGCKA1, PGGHG,
PHAF1, PHETA1, PHETA2, PHF24, PICSAR, PIERCE1, PIERCE2, PIMREG, PJVK, PKD1L1-AS1, PLAAT1, PLAAT2, PLAAT5, PLEKHG7, PLPPR1, PLPPR2, PLPPR3, PLPPR4, PLPPR5, POFUT3, POFUT4, POGLUT2, POGLUT3, POLR1G, POPDC1,
POPDC1-AS1, POU2AF2, POU2AF3, PPDPFL, PPP3CA-DT, PRDM10-DT, PRECSIT, PRMT2IP, PRORP, PRXL2A, PRXL2B, PRXL2C, PSMA3-AS1, PSME3IP1, PUDP, PUM3, PVALEF, PZP2P, QNG1, QTGAL, QTMAN, RAB5IF, RACK1, RADX, RAMAC,
RBIS, REDIC1, RELCH, RESF1, RETREG1, RETREG2, RETREG3, REX1BD, REXO6P, RFLNA, RFLNB, RHEX, RIDA, RIGI, RIMOC1, RIOX1, RIOX2, RIPOR1, RIPOR2, RIPOR3, RLIG1, RMC1, RMP64, RNF32-DT, RPP38-DT,
RRM2, RTL10, RTL6, RTL8A, RTL8B, RTL8C, RTRAF, RUBCN, RUBCNL, RUMY1, RUMY2, RUMY4, RUSF1, S1PR3, SACK1A, SACK1B, SACK1C, SACK1D, SACK1E, SACK1F, SACK1G, SACK1H, SAMTOR, SANBR, SAXO6,
SELENOH, SELENOI, SEPTIN14P20, SEPTIN4, SGF29, SHFL, SHISAL1, SHISAL2A, SHISAL2B, SHLD1, SHLD2, SHOC1, SHTN1, SINHCAF, SIRAL1, SIRAL2, SLC33A2, SLC49A3, SLC49A4, SLC60A1, SLC60A2, SLC61A1, SLC67A2, SLC71A1, SLC71A2,
SLC71A3P, SLC75A1, SLEAR, SLF1, SLF2, SLIRP-OT1, SLX9, SMIM26, SMIM29, SMIM45, SNHG14, SNHG28, SNHG29, SNHG32, SNORC, SNORD138, SOFU1, SPACA9, SPACDR, SPATA31F2P, SPATA31G1, SPATA46, SPEM2, SPEN-AS1, SPINDOC,
SPMAP1, SPMIP2, SPMIP3, SPMIP4, SPMIP5, SPMIP6, SPMIP7, SPOUT1, SPRING1, SRARP, STEEP1, STMP1, STPG3, STPG4, STUM, STYXL2, SVBP, SYNE3, TAFA1, TAFA2, TAFA3, TAFA4, TAFA5, TAMALIN, TASL,
TASOR, TASOR2, TCIM, TEDC1, TEDC2, TEKTIP1, TEKTL1, TENT5A, TENT5B, TENT5C, TENT5D, TEPSIN, TERB1, TERB2, TEX44, TEX47, TEX55, TEX56P, TIMCC, TIMM29, TLCD3A, TLCD3B, TLE5, TLNRD1, TMEM121B,
TMEM131L, TMEM250, TMEM266, TMEM267, TMEM268, TMEM272, TMEM273, TMEM277P, TMEM94, TMT1A, TMT1B, TNFRSF10A-DT, TOGARAM1, TOP6BL, TRAPPC14, TRIR, TRMO, TRMT9B, TSLIG2, TSLIG3A, TSLIG3B, TSLIG3C, TSPOAP1, TWNK, UQCC4,
UQCC6, USF3, UTP25, UTP4, VCF1, VCF2, VEGFD, VIRMA, VMA22, VPS26C, VPS35L, VPS50, VSIR, VXN, WASHC2A, WASHC2C, WASHC3, WASHC4, WASHC5, WDCP, WDR97, WHRN, XTBD1, YJU2, YJU2B,
YWHAH-AS1, ZBED11, ZBED8L, ZC3H11D, ZFTA, ZFTRAF1, ZNF22-AS1, ZNF473CR, ZNF875, ZNG1A, ZNG1B, ZNG1C, ZNG1E, ZNG1F, ZSWIM9

Set: POLR2A
polymerase (RNA) II (DNA directed) polypeptide A, 220kDa. This gene encodes the largest subunit of RNA polymerase II, the polymerase responsible for synthesizing messenger RNA in eukaryotes. The product of this gene contains a carboxy terminal domain composed of heptapeptide repeats that are essential for polymerase activity. These repeats contain serine and threonine residues that are phosphorylated in actively transcribing RNA polymerase. In addition, this subunit, in combination with several other polymerase subunits, forms the DNA binding domain of the polymerase, a groove in which the DNA template is transcribed into RNA. [provided by RefSeq, Jul 2008] (NCBI Entrez Gene Database, 5430)
Link: http://www.ncbi.nlm.nih.gov/gene/5430
